Organism: Homo sapiens
Source: miEAA, GO Annotations indirect mature (part 1 of 2)

microRNAs (2244):
hsa-miR-1321, hsa-miR-501-3p, hsa-miR-6766-5p, hsa-miR-3119, hsa-miR-203a-5p, hsa-miR-4778-5p, hsa-miR-3175, hsa-miR-204-5p, hsa-miR-3937, hsa-miR-2113, hsa-miR-6820-3p, hsa-miR-185-5p, hsa-miR-548av-3p, hsa-miR-1227-5p, hsa-miR-4316, hsa-miR-15a-3p, hsa-miR-6516-5p, hsa-miR-6797-5p, hsa-miR-6794-3p, hsa-miR-4453, hsa-miR-6734-5p, hsa-miR-518a-5p, hsa-miR-7109-5p, hsa-miR-600, hsa-miR-4747-5p,
hsa-miR-25-3p, hsa-miR-4317, hsa-miR-4796-3p, hsa-miR-3918, hsa-miR-548b-5p, hsa-miR-6090, hsa-miR-621, hsa-miR-4300, hsa-miR-370-3p, hsa-miR-6825-5p, hsa-miR-4486, hsa-miR-1285-5p, hsa-miR-3682-5p, hsa-miR-190a-5p, hsa-miR-4529-5p, hsa-miR-6791-5p, hsa-miR-186-5p, hsa-miR-1279, hsa-miR-4692, hsa-miR-7159-5p, hsa-miR-4649-3p, hsa-miR-3198, hsa-miR-5572, hsa-miR-3170, hsa-miR-3190-5p,
hsa-miR-3173-3p, hsa-miR-548t-3p, hsa-miR-4524b-5p, hsa-miR-548x-3p, hsa-miR-4753-5p, hsa-miR-195-5p, hsa-miR-5687, hsa-miR-4659a-3p, hsa-miR-548ar-3p, hsa-miR-4674, hsa-miR-6832-5p, hsa-miR-516b-3p, hsa-miR-4759, hsa-miR-19b-2-5p, hsa-miR-346, hsa-miR-3149, hsa-miR-6769a-5p, hsa-miR-128-2-5p, hsa-let-7f-1-3p, hsa-miR-3191-3p, hsa-miR-18b-5p, hsa-miR-4713-5p, hsa-miR-3622a-3p, hsa-miR-5191, hsa-miR-449c-3p,
hsa-miR-106a-5p, hsa-miR-1251-3p, hsa-miR-1185-5p, hsa-miR-579-3p, hsa-miR-134-5p, hsa-miR-6840-3p, hsa-miR-6863, hsa-miR-6868-5p, hsa-miR-2278, hsa-miR-6883-5p, hsa-miR-21-3p, hsa-miR-580-3p, hsa-miR-4424, hsa-miR-548l, hsa-miR-96-3p, hsa-miR-1909-5p, hsa-miR-5000-5p, hsa-miR-129-5p, hsa-miR-1285-3p, hsa-miR-3137, hsa-miR-4290, hsa-miR-548j-3p, hsa-miR-3973, hsa-miR-136-5p, hsa-miR-451b,
hsa-miR-6798-5p, hsa-miR-4797-5p, hsa-miR-4687-5p, hsa-miR-6510-5p, hsa-miR-6764-3p, hsa-miR-8084, hsa-miR-4484, hsa-miR-2909, hsa-miR-302c-5p, hsa-miR-5590-5p, hsa-miR-627-5p, hsa-miR-4691-3p, hsa-miR-8485, hsa-miR-561-5p, hsa-miR-8062, hsa-miR-6511b-5p, hsa-miR-4531, hsa-miR-127-3p, hsa-miR-6817-5p, hsa-miR-7515, hsa-miR-26a-5p, hsa-miR-3663-5p, hsa-miR-8061, hsa-miR-493-3p, hsa-miR-2392,
hsa-miR-19a-3p, hsa-miR-483-5p, hsa-miR-942-5p, hsa-miR-4477a, hsa-miR-4320, hsa-miR-4787-3p, hsa-miR-548ap-3p, hsa-miR-4688, hsa-miR-143-3p, hsa-miR-6730-3p, hsa-miR-510-5p, hsa-miR-4264, hsa-miR-6845-5p, hsa-miR-3650, hsa-miR-3166, hsa-miR-8057, hsa-miR-7856-5p, hsa-miR-6858-3p, hsa-miR-191-3p, hsa-miR-5089-5p, hsa-miR-194-5p, hsa-miR-3153, hsa-miR-197-3p, hsa-miR-558, hsa-miR-3158-5p,
hsa-miR-6752-3p, hsa-miR-6499-5p, hsa-miR-520a-5p, hsa-miR-4252, hsa-miR-4282, hsa-miR-4444, hsa-miR-6736-3p, hsa-miR-3140-5p, hsa-miR-3144-3p, hsa-miR-6722-3p, hsa-miR-5587-3p, hsa-miR-6809-5p, hsa-miR-505-5p, hsa-miR-497-3p, hsa-miR-100-3p, hsa-miR-30e-3p, hsa-miR-3925-3p, hsa-miR-4689, hsa-miR-200b-5p, hsa-miR-4433b-5p, hsa-miR-7843-3p, hsa-miR-34b-3p, hsa-miR-502-5p, hsa-miR-548t-5p, hsa-miR-6790-3p,
hsa-miR-6793-3p, hsa-miR-1292-5p, hsa-miR-513a-5p, hsa-miR-6876-5p, hsa-miR-5787, hsa-miR-5003-3p, hsa-miR-6869-5p, hsa-miR-4647, hsa-miR-155-5p, hsa-miR-6838-3p, hsa-miR-4299, hsa-miR-4725-3p, hsa-miR-381-5p, hsa-miR-4527, hsa-miR-4768-5p, hsa-miR-7977, hsa-miR-494-3p, hsa-miR-6722-5p, hsa-miR-873-5p, hsa-miR-2681-5p, hsa-let-7c-5p, hsa-miR-450b-3p, hsa-miR-500a-3p, hsa-miR-6821-3p, hsa-miR-423-3p,
hsa-miR-4701-5p, hsa-miR-4271, hsa-miR-10b-5p, hsa-miR-302d-5p, hsa-miR-4703-5p, hsa-miR-6876-3p, hsa-miR-548f-3p, hsa-miR-4777-3p, hsa-miR-92a-1-5p, hsa-miR-7850-5p, hsa-miR-922, hsa-miR-6824-5p, hsa-miR-1228-3p, hsa-miR-4665-5p, hsa-miR-8055, hsa-miR-134-3p, hsa-miR-4737, hsa-miR-4779, hsa-miR-6875-5p, hsa-miR-492, hsa-miR-376b-5p, hsa-miR-520d-3p, hsa-miR-216a-3p, hsa-miR-7852-3p, hsa-miR-509-3-5p,
hsa-miR-4716-3p, hsa-miR-517c-3p, hsa-miR-92b-3p, hsa-miR-4728-3p, hsa-miR-4714-3p, hsa-miR-4474-5p, hsa-miR-5692c, hsa-miR-1912-3p, hsa-miR-588, hsa-miR-4708-3p, hsa-miR-4654, hsa-miR-3934-3p, hsa-miR-3183, hsa-miR-16-2-3p, hsa-miR-3666, hsa-miR-378d, hsa-miR-934, hsa-miR-92a-2-5p, hsa-miR-548a-3p, hsa-miR-6837-5p, hsa-miR-548ay-3p, hsa-miR-4462, hsa-miR-640, hsa-miR-626, hsa-miR-548s,
hsa-miR-6781-5p, hsa-miR-377-3p, hsa-miR-451a, hsa-miR-876-5p, hsa-miR-6762-5p, hsa-miR-6073, hsa-miR-4705, hsa-miR-4760-5p, hsa-miR-6891-3p, hsa-miR-29b-1-5p, hsa-miR-877-3p, hsa-miR-6800-3p, hsa-miR-7110-3p, hsa-miR-1184, hsa-miR-8067, hsa-miR-767-3p, hsa-miR-941, hsa-let-7g-5p, hsa-miR-4712-3p, hsa-let-7c-3p, hsa-miR-6081, hsa-miR-3915, hsa-miR-6729-3p, hsa-miR-5000-3p, hsa-miR-3689c,
hsa-miR-6831-5p, hsa-miR-1185-2-3p, hsa-miR-1260b, hsa-miR-9500, hsa-miR-4458, hsa-miR-8063, hsa-miR-149-3p, hsa-miR-7151-5p, hsa-miR-3617-3p, hsa-miR-3160-5p, hsa-miR-6742-5p, hsa-miR-548o-5p, hsa-miR-519d-5p, hsa-miR-3692-3p, hsa-miR-362-3p, hsa-miR-129-1-3p, hsa-miR-6816-3p, hsa-miR-526b-3p, hsa-miR-548aq-3p, hsa-miR-4703-3p, hsa-miR-4322, hsa-miR-3671, hsa-miR-4283, hsa-miR-615-5p, hsa-miR-3167,
hsa-miR-148b-5p, hsa-miR-1228-5p, hsa-miR-657, hsa-miR-4439, hsa-miR-422a, hsa-miR-5088-3p, hsa-miR-3689d, hsa-miR-485-5p, hsa-miR-6782-5p, hsa-miR-4539, hsa-miR-6874-5p, hsa-miR-6770-5p, hsa-miR-526b-5p, hsa-miR-5587-5p, hsa-miR-214-3p, hsa-miR-514a-3p, hsa-miR-648, hsa-miR-6784-3p, hsa-miR-548aw, hsa-miR-1914-5p, hsa-miR-372-3p, hsa-miR-1273h-5p, hsa-miR-6853-5p, hsa-miR-3065-3p, hsa-miR-6836-3p,
hsa-miR-5093, hsa-miR-3616-3p, hsa-miR-3129-5p, hsa-miR-185-3p, hsa-miR-140-3p, hsa-miR-4749-3p, hsa-miR-6816-5p, hsa-miR-4690-3p, hsa-miR-125a-5p, hsa-miR-432-3p, hsa-miR-499b-3p, hsa-miR-4428, hsa-miR-4482-5p, hsa-miR-4315, hsa-miR-4732-5p, hsa-miR-937-5p, hsa-miR-4297, hsa-miR-4295, hsa-miR-3684, hsa-miR-4685-3p, hsa-miR-3619-5p, hsa-miR-6747-3p, hsa-miR-6727-5p, hsa-miR-4427, hsa-miR-3182,
hsa-miR-4272, hsa-miR-3662, hsa-miR-6716-5p, hsa-miR-890, hsa-miR-5703, hsa-miR-6511a-5p, hsa-miR-130a-5p, hsa-miR-6132, hsa-miR-454-5p, hsa-miR-1270, hsa-miR-4436b-5p, hsa-miR-4303, hsa-miR-889-5p, hsa-miR-4470, hsa-miR-6747-5p, hsa-miR-4691-5p, hsa-miR-10a-5p, hsa-miR-5579-5p, hsa-miR-6780b-5p, hsa-miR-4726-3p, hsa-miR-3681-3p, hsa-miR-524-3p, hsa-miR-5007-5p, hsa-miR-6833-5p, hsa-miR-1260a,
hsa-miR-6848-3p, hsa-miR-4530, hsa-miR-5009-3p, hsa-miR-6893-3p, hsa-miR-1268a, hsa-miR-3688-3p, hsa-miR-6817-3p, hsa-miR-4294, hsa-miR-204-3p, hsa-miR-5692a, hsa-miR-6843-3p, hsa-miR-5189-5p, hsa-miR-6741-5p, hsa-miR-6802-3p, hsa-miR-6127, hsa-miR-4754, hsa-miR-373-5p, hsa-miR-1207-5p, hsa-miR-6769b-5p, hsa-miR-379-5p, hsa-miR-3679-5p, hsa-miR-182-3p, hsa-miR-548x-5p, hsa-miR-141-3p, hsa-miR-6755-3p,
hsa-miR-4284, hsa-miR-4309, hsa-miR-8071, hsa-miR-374b-5p, hsa-miR-6864-5p, hsa-miR-653-5p, hsa-miR-6731-3p, hsa-miR-6881-5p, hsa-miR-1257, hsa-miR-5090, hsa-miR-4517, hsa-miR-4432, hsa-miR-4451, hsa-miR-6134, hsa-miR-548aj-3p, hsa-miR-1299, hsa-miR-4292, hsa-miR-182-5p, hsa-miR-1343-5p, hsa-miR-361-5p, hsa-miR-6085, hsa-miR-151b, hsa-miR-646, hsa-miR-675-5p, hsa-miR-4512,
hsa-miR-298, hsa-miR-5087, hsa-miR-3143, hsa-miR-3977, hsa-miR-6750-5p, hsa-miR-1292-3p, hsa-miR-6739-3p, hsa-miR-525-3p, hsa-miR-6870-3p, hsa-miR-744-3p, hsa-miR-378h, hsa-miR-200a-5p, hsa-miR-323b-3p, hsa-miR-486-5p, hsa-miR-365b-5p, hsa-miR-3157-3p, hsa-miR-16-1-3p, hsa-miR-5591-5p, hsa-miR-99b-3p, hsa-miR-4659b-5p, hsa-miR-1265, hsa-miR-8072, hsa-miR-425-3p, hsa-miR-624-3p, hsa-miR-509-3p,
hsa-miR-4418, hsa-miR-2115-3p, hsa-miR-5693, hsa-miR-6895-3p, hsa-miR-556-5p, hsa-miR-6819-3p, hsa-miR-656-3p, hsa-miR-125b-5p, hsa-miR-6805-5p, hsa-miR-6814-5p, hsa-miR-8052, hsa-miR-193b-3p, hsa-miR-103a-2-5p, hsa-miR-507, hsa-miR-6796-3p, hsa-miR-625-5p, hsa-miR-3179, hsa-miR-424-5p, hsa-miR-203b-5p, hsa-miR-559, hsa-miR-154-3p, hsa-miR-4762-5p, hsa-miR-6757-5p, hsa-miR-5698, hsa-miR-6882-3p,
hsa-miR-6763-3p, hsa-miR-3940-5p, hsa-miR-1185-1-3p, hsa-miR-663b, hsa-miR-376b-3p, hsa-miR-6777-3p, hsa-miR-1251-5p, hsa-miR-4655-5p, hsa-miR-4501, hsa-miR-4496, hsa-miR-22-5p, hsa-miR-34c-3p, hsa-miR-6873-3p, hsa-miR-761, hsa-miR-28-3p, hsa-miR-4637, hsa-miR-4528, hsa-miR-5010-5p, hsa-miR-6742-3p, hsa-miR-766-5p, hsa-miR-658, hsa-miR-5187-3p, hsa-miR-3196, hsa-miR-6077, hsa-miR-4728-5p,
hsa-miR-6719-3p, hsa-miR-4694-5p, hsa-miR-4766-3p, hsa-miR-4457, hsa-miR-5197-5p, hsa-miR-4445-3p, hsa-miR-6812-5p, hsa-miR-3661, hsa-miR-4513, hsa-miR-188-5p, hsa-miR-939-5p, hsa-miR-4649-5p, hsa-miR-4749-5p, hsa-miR-548au-5p, hsa-miR-1468-3p, hsa-miR-4509, hsa-miR-7162-5p, hsa-miR-5193, hsa-miR-584-5p, hsa-miR-6772-3p, hsa-miR-519a-3p, hsa-miR-3913-3p, hsa-miR-127-5p, hsa-miR-6851-5p, hsa-miR-4324,
hsa-miR-9-3p, hsa-miR-6728-5p, hsa-miR-3680-3p, hsa-miR-885-5p, hsa-let-7f-2-3p, hsa-miR-4481, hsa-miR-3665, hsa-miR-548am-3p, hsa-miR-8076, hsa-miR-4673, hsa-miR-4652-3p, hsa-miR-6849-5p, hsa-miR-1179, hsa-miR-499a-3p, hsa-miR-522-5p, hsa-miR-581, hsa-miR-6088, hsa-miR-6133, hsa-miR-6754-5p, hsa-miR-99a-3p, hsa-miR-4774-5p, hsa-miR-7158-3p, hsa-miR-486-3p, hsa-miR-892c-5p, hsa-miR-136-3p,
hsa-miR-4493, hsa-miR-326, hsa-miR-6860, hsa-miR-3714, hsa-miR-150-3p, hsa-miR-548e-3p, hsa-miR-3913-5p, hsa-miR-5689, hsa-miR-7976, hsa-miR-4311, hsa-miR-634, hsa-miR-3619-3p, hsa-miR-142-5p, hsa-miR-509-5p, hsa-miR-5192, hsa-miR-520g-5p, hsa-miR-6788-5p, hsa-miR-6866-3p, hsa-miR-4274, hsa-miR-193a-3p, hsa-miR-6803-5p, hsa-miR-519c-3p, hsa-miR-32-3p, hsa-miR-376a-5p, hsa-miR-3201,
hsa-miR-3912-3p, hsa-miR-4263, hsa-miR-494-5p, hsa-miR-122b-3p, hsa-miR-300, hsa-miR-1178-3p, hsa-miR-6761-5p, hsa-miR-514a-5p, hsa-miR-210-3p, hsa-miR-5579-3p, hsa-miR-6746-5p, hsa-miR-3936, hsa-miR-6829-3p, hsa-miR-3116, hsa-miR-4777-5p, hsa-miR-5001-3p, hsa-miR-3132, hsa-miR-875-3p, hsa-miR-568, hsa-miR-4751, hsa-miR-548as-3p, hsa-miR-371b-3p, hsa-miR-200b-3p, hsa-miR-378i, hsa-miR-4279,
hsa-miR-3617-5p, hsa-miR-544a, hsa-miR-6743-5p, hsa-miR-3200-3p, hsa-miR-4265, hsa-miR-505-3p, hsa-miR-301b-5p, hsa-miR-4999-3p, hsa-miR-340-5p, hsa-miR-4782-3p, hsa-miR-1293, hsa-miR-1298-3p, hsa-miR-106a-3p, hsa-miR-1207-3p, hsa-miR-520d-5p, hsa-miR-367-3p, hsa-miR-6813-3p, hsa-miR-8053, hsa-miR-891a-3p, hsa-miR-6129, hsa-miR-548ah-3p, hsa-miR-4709-3p, hsa-miR-549a-3p, hsa-miR-4446-3p, hsa-miR-3157-5p,
hsa-miR-6889-3p, hsa-miR-504-3p, hsa-miR-6858-5p, hsa-miR-7111-3p, hsa-miR-1180-3p, hsa-miR-4633-5p, hsa-miR-30a-5p, hsa-miR-302f, hsa-miR-132-3p, hsa-miR-4662b, hsa-miR-369-3p, hsa-miR-214-5p, hsa-miR-1322, hsa-miR-6787-5p, hsa-miR-92b-5p, hsa-miR-526a-5p, hsa-miR-3920, hsa-miR-224-5p, hsa-miR-3976, hsa-miR-4745-5p, hsa-miR-4795-3p, hsa-miR-22-3p, hsa-miR-575, hsa-miR-5705, hsa-miR-7109-3p,
hsa-miR-3907, hsa-miR-6827-3p, hsa-miR-6510-3p, hsa-miR-3615, hsa-miR-488-5p, hsa-miR-340-3p, hsa-miR-490-5p, hsa-miR-1225-3p, hsa-miR-4502, hsa-miR-671-5p, hsa-miR-4505, hsa-miR-33b-5p, hsa-miR-3186-3p, hsa-miR-548ai, hsa-miR-6844, hsa-miR-5695, hsa-miR-3127-3p, hsa-miR-561-3p, hsa-miR-3667-5p, hsa-miR-7152-3p, hsa-miR-654-5p, hsa-miR-5011-5p, hsa-miR-6771-5p, hsa-miR-7847-3p, hsa-miR-6727-3p,
hsa-miR-550b-2-5p, hsa-miR-539-5p, hsa-miR-411-5p, hsa-miR-4468, hsa-miR-4735-5p, hsa-miR-3689a-3p, hsa-let-7a-5p, hsa-miR-655-5p, hsa-miR-6790-5p, hsa-miR-663a, hsa-miR-4720-5p, hsa-miR-4787-5p, hsa-miR-873-3p, hsa-miR-4742-3p, hsa-miR-3616-5p, hsa-miR-6883-3p, hsa-miR-184, hsa-miR-885-3p, hsa-miR-29a-3p, hsa-miR-2682-3p, hsa-miR-4722-5p, hsa-miR-6848-5p, hsa-miR-8088, hsa-miR-1827, hsa-miR-17-5p,
hsa-miR-215-3p, hsa-miR-16-5p, hsa-miR-151a-5p, hsa-miR-4693-5p, hsa-miR-4423-3p, hsa-miR-196a-3p, hsa-miR-6786-3p, hsa-miR-3162-5p, hsa-miR-544b, hsa-miR-6511b-3p, hsa-miR-4699-5p, hsa-miR-629-3p, hsa-miR-216a-5p, hsa-miR-1236-3p, hsa-miR-6818-5p, hsa-miR-4314, hsa-miR-4520-5p, hsa-miR-6507-3p, hsa-miR-3190-3p, hsa-miR-6751-3p, hsa-miR-760, hsa-miR-4487, hsa-miR-569, hsa-miR-8059, hsa-miR-4437,
hsa-miR-6853-3p, hsa-miR-5583-3p, hsa-miR-3646, hsa-miR-125a-3p, hsa-miR-3914, hsa-miR-489-3p, hsa-miR-609, hsa-miR-4735-3p, hsa-miR-378c, hsa-miR-6069, hsa-miR-5581-5p, hsa-miR-429, hsa-miR-20a-3p, hsa-miR-93-3p, hsa-miR-4781-3p, hsa-miR-1253, hsa-miR-3688-5p, hsa-miR-466, hsa-miR-6851-3p, hsa-miR-8080, hsa-miR-30d-3p, hsa-miR-1275, hsa-miR-6504-3p, hsa-miR-7848-3p, hsa-miR-138-5p,
hsa-miR-3649, hsa-miR-3126-5p, hsa-miR-3124-3p, hsa-miR-4799-3p, hsa-miR-3690, hsa-miR-20b-3p, hsa-miR-7845-5p, hsa-miR-3612, hsa-let-7b-3p, hsa-miR-1976, hsa-miR-6868-3p, hsa-miR-3689f, hsa-miR-221-5p, hsa-miR-301b-3p, hsa-miR-181d-3p, hsa-miR-202-5p, hsa-miR-4709-5p, hsa-miR-6501-5p, hsa-miR-4720-3p, hsa-miR-5582-3p, hsa-miR-6503-5p, hsa-miR-4420, hsa-miR-645, hsa-miR-130b-3p, hsa-miR-4656,
hsa-miR-1296-5p, hsa-miR-1295b-3p, hsa-miR-4653-5p, hsa-miR-153-3p, hsa-miR-548am-5p, hsa-miR-6807-3p, hsa-miR-612, hsa-miR-4441, hsa-miR-637, hsa-miR-365a-5p, hsa-miR-7110-5p, hsa-miR-892b, hsa-miR-330-3p, hsa-miR-4799-5p, hsa-miR-455-5p, hsa-miR-6788-3p, hsa-miR-4693-3p, hsa-miR-4723-3p, hsa-miR-6867-5p, hsa-miR-572, hsa-let-7i-5p, hsa-miR-3148, hsa-miR-7-5p, hsa-miR-7855-5p, hsa-miR-5700,
hsa-miR-6892-3p, hsa-miR-6512-3p, hsa-miR-1291, hsa-miR-4750-3p, hsa-miR-4318, hsa-miR-6775-5p, hsa-miR-373-3p, hsa-miR-5195-5p, hsa-miR-592, hsa-miR-3122, hsa-miR-212-3p, hsa-miR-183-5p, hsa-miR-4704-3p, hsa-miR-4434, hsa-miR-4706, hsa-miR-3187-3p, hsa-miR-5699-5p, hsa-miR-3663-3p, hsa-miR-4268, hsa-miR-200c-5p, hsa-miR-96-5p, hsa-miR-5047, hsa-miR-519b-5p, hsa-miR-6780a-5p, hsa-miR-4634,
hsa-miR-512-5p, hsa-miR-576-3p, hsa-miR-6830-5p, hsa-miR-423-5p, hsa-miR-6071, hsa-miR-758-5p, hsa-miR-4660, hsa-miR-371a-3p, hsa-miR-6499-3p, hsa-miR-585-3p, hsa-miR-130a-3p, hsa-miR-337-3p, hsa-miR-4273, hsa-miR-520a-3p, hsa-miR-4680-3p, hsa-miR-6777-5p, hsa-miR-548al, hsa-miR-4715-5p, hsa-miR-33a-5p, hsa-miR-548m, hsa-miR-541-3p, hsa-miR-4670-3p, hsa-miR-3691-3p, hsa-miR-1323, hsa-miR-192-5p,
hsa-miR-1298-5p, hsa-miR-135b-3p, hsa-miR-675-3p, hsa-miR-8087, hsa-miR-508-5p, hsa-miR-6791-3p, hsa-miR-4463, hsa-miR-888-5p, hsa-miR-483-3p, hsa-miR-6739-5p, hsa-miR-5588-3p, hsa-miR-8082, hsa-miR-382-3p, hsa-miR-4329, hsa-miR-6730-5p, hsa-miR-205-5p, hsa-miR-548y, hsa-miR-297, hsa-miR-508-3p, hsa-miR-6886-3p, hsa-miR-6737-5p, hsa-miR-4519, hsa-miR-374c-3p, hsa-miR-147a, hsa-miR-6852-5p,
hsa-miR-1282, hsa-miR-1304-3p, hsa-miR-1244, hsa-miR-6809-3p, hsa-miR-3972, hsa-miR-513a-3p, hsa-miR-4662a-5p, hsa-miR-5697, hsa-miR-7106-5p, hsa-miR-372-5p, hsa-miR-302a-3p, hsa-miR-139-3p, hsa-miR-6515-5p, hsa-miR-6756-5p, hsa-miR-511-5p, hsa-miR-5194, hsa-miR-7155-5p, hsa-miR-6813-5p, hsa-miR-510-3p, hsa-miR-5195-3p, hsa-miR-302d-3p, hsa-miR-126-3p, hsa-miR-520c-3p, hsa-miR-199a-5p, hsa-miR-339-5p,
hsa-miR-4719, hsa-miR-6072, hsa-miR-5702, hsa-miR-33b-3p, hsa-miR-7973, hsa-miR-4744, hsa-miR-656-5p, hsa-miR-361-3p, hsa-miR-7703, hsa-miR-548aa, hsa-miR-302b-3p, hsa-miR-548q, hsa-miR-1252-5p, hsa-miR-421, hsa-miR-4475, hsa-miR-6874-3p, hsa-miR-6516-3p, hsa-miR-4490, hsa-let-7a-2-3p, hsa-miR-202-3p, hsa-miR-515-5p, hsa-miR-6068, hsa-miR-7156-5p, hsa-miR-4743-3p, hsa-miR-6811-5p,
hsa-miR-4293, hsa-miR-4772-5p, hsa-miR-3685, hsa-miR-548av-5p, hsa-miR-924, hsa-miR-4466, hsa-miR-642a-5p, hsa-miR-487a-5p, hsa-miR-1288-5p, hsa-miR-7108-3p, hsa-miR-875-5p, hsa-miR-744-5p, hsa-miR-2114-3p, hsa-miR-5584-5p, hsa-miR-6879-3p, hsa-miR-6130, hsa-miR-5011-3p, hsa-miR-4733-3p, hsa-miR-3978, hsa-miR-6509-3p, hsa-miR-4758-3p, hsa-miR-6882-5p, hsa-miR-4681, hsa-miR-4742-5p, hsa-miR-8064,
hsa-miR-651-5p, hsa-miR-3064-3p, hsa-miR-548h-5p, hsa-miR-219b-5p, hsa-miR-2276-5p, hsa-miR-874-5p, hsa-miR-3923, hsa-miR-4436b-3p, hsa-miR-4651, hsa-miR-27b-5p, hsa-miR-4644, hsa-miR-8056, hsa-miR-5585-5p, hsa-miR-27a-3p, hsa-miR-3659, hsa-miR-892a, hsa-miR-219a-5p, hsa-miR-664b-3p, hsa-miR-4687-3p, hsa-miR-6513-5p, hsa-miR-1909-3p, hsa-miR-4262, hsa-miR-6779-3p, hsa-miR-23a-5p, hsa-miR-186-3p,
hsa-miR-541-5p, hsa-miR-548e-5p, hsa-miR-6828-5p, hsa-miR-4781-5p, hsa-miR-652-3p, hsa-miR-4789-3p, hsa-miR-93-5p, hsa-miR-643, hsa-miR-3960, hsa-miR-4697-5p, hsa-miR-6787-3p, hsa-let-7d-5p, hsa-miR-2355-5p, hsa-miR-5588-5p, hsa-miR-25-5p, hsa-miR-302b-5p, hsa-miR-7114-5p, hsa-miR-3199, hsa-miR-6839-5p, hsa-miR-874-3p, hsa-miR-15a-5p, hsa-miR-2054, hsa-miR-6887-3p, hsa-miR-146a-5p, hsa-miR-3180,
hsa-miR-6821-5p, hsa-miR-5094, hsa-miR-200c-3p, hsa-miR-6131, hsa-miR-4310, hsa-miR-19a-5p, hsa-miR-503-3p, hsa-miR-921, hsa-miR-6505-3p, hsa-miR-3158-3p, hsa-miR-3117-3p, hsa-miR-4717-5p, hsa-miR-1281, hsa-miR-548aq-5p, hsa-miR-4508, hsa-miR-4635, hsa-miR-18a-3p, hsa-miR-148b-3p, hsa-miR-1268b, hsa-miR-6758-5p, hsa-let-7b-5p, hsa-miR-145-5p, hsa-miR-1-5p, hsa-miR-1290, hsa-miR-518c-5p,
hsa-miR-519e-5p, hsa-miR-3680-5p, hsa-miR-6878-5p, hsa-miR-3942-5p, hsa-miR-3151-5p, hsa-miR-6857-5p, hsa-miR-7978, hsa-miR-891b, hsa-miR-5696, hsa-miR-943, hsa-miR-552-3p, hsa-miR-3176, hsa-miR-2117, hsa-miR-570-5p, hsa-miR-942-3p, hsa-miR-3689b-5p, hsa-miR-3618, hsa-miR-7-1-3p, hsa-miR-99a-5p, hsa-miR-215-5p, hsa-miR-6815-5p, hsa-miR-5004-5p, hsa-miR-548c-3p, hsa-miR-1245a, hsa-miR-223-5p,
hsa-miR-29b-3p, hsa-miR-1324, hsa-miR-3155b, hsa-miR-4254, hsa-miR-5007-3p, hsa-miR-1255b-5p, hsa-miR-6726-3p, hsa-miR-3150b-3p, hsa-miR-6795-5p, hsa-miR-3691-5p, hsa-miR-4731-5p, hsa-miR-4422, hsa-miR-328-3p, hsa-miR-203b-3p, hsa-miR-3184-3p, hsa-miR-548aj-5p, hsa-miR-138-1-3p, hsa-miR-548bb-3p, hsa-miR-224-3p, hsa-miR-6781-3p, hsa-miR-7151-3p, hsa-miR-30e-5p, hsa-miR-449c-5p, hsa-miR-1306-5p, hsa-miR-548ah-5p,
hsa-miR-765, hsa-miR-5088-5p, hsa-miR-181b-5p, hsa-miR-8065, hsa-miR-4661-5p, hsa-miR-1252-3p, hsa-miR-4328, hsa-miR-4639-3p, hsa-miR-6881-3p, hsa-miR-3622b-3p, hsa-miR-4327, hsa-miR-4433a-5p, hsa-miR-3194-5p, hsa-miR-583, hsa-miR-1255a, hsa-miR-3197, hsa-miR-203a-3p, hsa-miR-4307, hsa-miR-3165, hsa-miR-211-3p, hsa-miR-6783-3p, hsa-miR-4755-3p, hsa-miR-6740-5p, hsa-miR-6837-3p, hsa-miR-7113-5p,
hsa-miR-6760-5p, hsa-miR-4710, hsa-miR-24-3p, hsa-miR-6512-5p, hsa-miR-4715-3p, hsa-miR-152-5p, hsa-miR-32-5p, hsa-miR-6806-5p, hsa-miR-6511a-3p, hsa-miR-624-5p, hsa-miR-518e-5p, hsa-miR-1470, hsa-miR-4489, hsa-miR-604, hsa-miR-10b-3p, hsa-miR-4438, hsa-miR-217-5p, hsa-miR-582-5p, hsa-miR-599, hsa-miR-24-1-5p, hsa-miR-3168, hsa-miR-595, hsa-miR-1278, hsa-miR-4507, hsa-miR-6871-3p,
hsa-miR-548ar-5p, hsa-miR-5186, hsa-miR-519b-3p, hsa-miR-4421, hsa-miR-4503, hsa-miR-17-3p, hsa-miR-4436a, hsa-miR-299-5p, hsa-miR-5681a, hsa-miR-6775-3p, hsa-miR-4478, hsa-miR-3529-3p, hsa-miR-548at-5p, hsa-miR-6731-5p, hsa-miR-758-3p, hsa-miR-31-5p, hsa-miR-383-3p, hsa-miR-4302, hsa-miR-6728-3p, hsa-miR-4296, hsa-miR-3943, hsa-miR-7853-5p, hsa-miR-27a-5p, hsa-miR-2114-5p, hsa-miR-548o-3p

microRNA set: focal adhesion (GO:0005925)
